Organism: Homo sapiens
Source: ChEA3 tissue library, lung
Content: genes co-expressed with the factor in samples of this tissue

Co-expressed genes (300):
HS3ST3B1 MPZL3 RASA4B IRF4 PSD4 RP1-296G17.3 IFNL3P1 RP5-928E24.4 NTNG2 BCL10 STAR ADAMTS18 CTD-2062F14.2 CD6 AICDA FOXB1 RPS2P45 ARK2C GAN P2RY10 RP11-329N22.2 POM121L9P CRB1 CCNDBP1 SLITRK2
TBR1 SYT12 RBBP8P1 ANKRD34A ICOS OR8B5P CELF5 FOXI2 PRDM1 FAM110D RIPPLY3 KLF15 RP11-638L3.4 AC083899.1 RP11-350E12.5 LMOD2 SYCP3 NOVA1 IBA57 GDF7 ALG14 ADRB1 ABC7-42418200C9.1 KB-1980E6.2 DEF6
TCEANC ZNF688 MIR9-1HG CTLA4 DCP1A ZC3HAV1 CD96 AC008686.1 CD5 AC004386.4 CXCR4 ITK CCR6 DSTNP1 AC092638.2 AC074141.3 TNIP3 ZNF66 AC004019.10 ADPRHL1 SFI1 FIS1 ERLIN2 MSX1 RHOH
CDC42SE2 ARF6 TRAT1 RBPJ BTG1 GFI1 TMPRSS11B PPIAL4G CCR4 CYTIP GCM1 SLC25A48 SP140 ZNF831 CXCR6 GRIA4 PTPN22 OR7E148P CAMK4 GALM PDCD1 RP11-350G24.2 PIK3IP1 UBASH3A SP110
RGS1 CDKL1 MOBP IL27RA LILRA5 RORA ZNF284 OPRK1 UCN3 KLRK1 AFMID CD3G ZBTB25 FNBP1 AFF2 RASGRP1 DNAJB5P1 JAKMIP2 IL21R CD28 PCBD2 ACAP1 GPR171 CDC14A UBE3D
ASGR1 MAFA ZNF492 SYTL3 IKZF1 ITPRIPL1 TNFSF8 ATP8A2 RGS14 SLAMF1 CYLD JAKMIP1 RP11-252A24.2 MAP4K1 RP11-628J14.1 TRBC1 RND2 GPR25 PARP8 SH2D2A HINT3 TRERF1 HAUS2 RPLP0P2 TOMM20P2
AC002429.5 NIFKP4 ZFP36L2 FAM76A ABCD2 RP11-75L1.2 GPR35 ARID5A SLC4A1 IL1RAPL1 CTC-479C5.12 RPS3AP46 RUNX3 PEAK3 SENP2 PAK5 THEMIS MICA S1PR4 AQR CARMIL2 TRBC2 PTGER4 PTPN7 CD69
ZNF285 INPP5D FUT2 CLEC2D USP27X CRIPT FANCD2 ZNF414 TSC22D3 SMAP2 IL2RG SCLY C9orf78 FYN CCNH TRAV8-2 RASAL3 CFAP251 BATF EVI2A EMX2 GAD2 TMEM41A CSF2RA JAK3
CBLB LYPD4 RP11-123C21.2 PPP1R16B CD2 ZNF286B RP11-333E13.4 IPCEF1 STAT4 LDLRAD4 SKAP1 CD3E IL7R RP11-705C15.2 IL9R HMOX2 TMC8 P2RY8 PSTPIP1 NELL2 BCL11B HERPUD2 TCF7 CCL16 MAPKBP1
LCK ZNF699 RP11-61L23.2 FKBP9P1 TNFRSF25 CDC42P6 SLA APOBEC3H AMER3 OSTM1 CNOT6L ZFYVE28 HS3ST4 TRAV13-1 CD7 RAC2 GNG2 APBB1IP CD200R1 RPL23AP22 SAMD3 CD40LG SOCS1 SLC30A7 AF165138.7
ITM2A RPS6P21 BAG4 SELPLG ZAP70 BROX MDGA2 ITGAE KRTAP4-16 LAG3 SGPL1 C16orf54 EMB CICP27 TRBV30 SAMSN1 PHB1P9 ADCYAP1R1 TRAC RCAN3 LIMD2 SCML4 C2orf68 BCL2L11 ARHGAP9
SLC26A4 SH2D1A SNX20 FOXD2 PTPRC PGLYRP2 ITGB7 DCAKD FRMPD3 CD48 IL12RB2 TNRC18P3 RP11-722G7.1 SRARP NLRP6 CCDC179 IGFLR1 NUGGC GPLD1 PRKCQ LPXN RESF1 IKZF3 RNF166 RP11-503N18.5

Transcription factor: RUNX2 (RUNX family transcription factor 2)
